Organism: Homo sapiens
Source: Enrichr library Rummagene signatures
Set type: gene sets mined from supplementary tables of open-access papers
Resource: https://rummagene.com/

Labelled down (17):
- PEBP1 (phosphatidylethanolamine binding protein 1)
- HLF (HLF transcription factor, PAR bZIP family member)
- NKX3-1 (NK3 homeobox 1)
- STAT4 (signal transducer and activator of transcription 4)
- EGR3 (early growth response 3)
- PAX9 (paired box 9)
- SP1 (Sp1 transcription factor)
- E4F1 (E4F transcription factor 1)
- FOXA2 (forkhead box A2)
- EN1 (engrailed homeobox 1)
- CEBPA (CCAAT enhancer binding protein alpha)
- STAT1 (signal transducer and activator of transcription 1)
- GC (GC vitamin D binding protein)
- GATA2 (GATA binding protein 2)
- ELK1 (ETS transcription factor ELK1)
- FOXO3 (forkhead box O3)
- POU1F1 (POU class 1 homeobox 1)

Gene set: PMC4496176-oncotarget-06-8687-s003.xls-breast Down-Regulated-04146 Peroxisome 29
Study: PMC4496176
